Disease: hereditary nonpolyposis colorectal cancer type 2
Species: Homo sapiens
Database: Rat Genome Database disease ontology annotations
Description: A Lynch syndrome that has material basis in heterozygous mutation in the MLH1 gene on chromosome 3p22.2.
Identifier: DOID:0070274
Synonyms: COCA2; familial nonpolyposis colon cancer type 2; FCC2; HNPCC2
Parent terms: is a Lynch syndrome
Child terms with annotated genes: Muir-Torre syndrome (3)
Evidence codes: EXP inferred from experiment; IAGP association of genotype and phenotype

Genes annotated directly (3):
- EPM2AIP1 (EPM2A interacting protein 1): IAGP from ClinVar PMID:28492532
- MLH1 (mutL homolog 1): EXP from CTD PMID:25077178; IAGP from ClinVar; IAGP from OMIM; 85 more
- MSH2 (mutS homolog 2): IAGP from ClinVar PMID:25741868

Further genes annotated to more specific terms (1):
- FHIT (fragile histidine triad diadenosine triphosphatase)
